Organism: Homo sapiens
Source: miEAA, HMDD precursor

microRNAs (1):
- hsa-mir-21

microRNA set: Recurrent Wheezing
